Organism: Homo sapiens
Source: ChEA3 tissue library, retina
Content: genes co-expressed with the factor in samples of this tissue

Co-expressed genes (300):
ZNF461, ZNF491, ZNF790, ZNF649, ZNF614, ZNF253, ZNF763, ZNF570, ZNF181, ZNF607, ZNF615, ZNF136, ZNF329, ZNF334, SLC40A1, ZNF230, ZNF404, GOSR1, ZNF555, DYNC2LI1, ZNF599, TM2D3, ZNF529, ZNF227, ZNF792,
ZNF30, ZFP14, AMZ2P1, ZNF350, ZNF222, ZNF569, ZNF737, ZNF155, RCHY1, ZNF274, RNMT, CEP95, ZNF606, CAPN7, NLK, ZNF260, ZNF567, ZNF420, ZNF211, ARMCX5, RP11-724O16.1, ZNF626, ZNF816, ZNF326, NRIP1,
TSPAN31, ELP2, ZNF627, ZNF112, RGPD2, LARGE1, EBAG9, GDPD1, ZNF583, JMY, ZNF382, ZNF419, RP11-15J10.1, DDHD2, ZNF776, RP11-160C18.2, PIK3R1, IGDCC4, RHOT1, PRPSAP2, ZNF134, ZNF616, DZIP3, AC115617.2, ZNF226,
IFT172, PCMTD2, ZNF589, GPR180, USP30, PEX11A, ZNF613, ZNF14, CLCN3, ZNF708, ZFP30, CELF6, ZNF844, TTC3, LLNLF-187D8.1, ZNF24, RPL30P4, ZNF671, TMEM170A, PDC, TATDN3, ZNF302, ZNF781, RP11-54D18.2, ZNF160,
LAMTOR3, ODAD4, CCDC181, ZNF549, EPX, RFPL3S, PLA2G12A, CTC-523E23.9, TARS3, ZNF558, MIS12, LRRC37B, ZNF304, PSIP1, HPS4, UBXN4, ZNF43, RP11-379K17.5, RAB30, ZNF83, ZNF93, BEX4, SYNRG, ZFP1, ZNF568,
ZNF180, ZNF254, AC016582.2, RPGR, COX8C, ZNF234, SEMA6D, ZNF841, SERINC1, AF196972.4, TIGD2, ZNF700, VPS54, RP5-981L23.2, ARID4A, ZNF546, PGBD3, RP11-540B6.3, ZNF791, PRKAB2, JAM2, ZNF132, TDRD9, USP51, PREPL,
H3-3B, ZNF20, KDM4C, SETDB2, HACD3, ZNF397, ZMYM5, TMEM38B, PPIG, ZNF565, RCBTB1, ZIK1, ZNF224, ANKDD1A, TMEM68, PLEKHH1, CEP63, SLC27A6, RGPD6, FAM89A, CTC-338M12.13, TIGD7, PJA2, RP11-219I21.1, ATP8A1,
DCUN1D3, ZNF285, ZNF264, CETN3, C17orf75, FAM161A, HMGN1, RSPH14, EPHX2, PNMA8A, C21orf91, ZNF780B, ZNF225, ARIH1, TTC8, PPP1R21, CFAP70, RICTOR, CHRNA3, DNAL1, SCRN3, ZNF534, GSE1, CDADC1, OCIAD1,
RP11-437B10.1, RAD1P2, ANKRD46, ZNF415, ZNF154, SLC12A6, ARHGAP42, MATCAP2, TCP10L3, AKTIP, ZFP37, ZNF550, RNASEH1P1, KDM6A, CH17-258A22.4, ABITRAM, ZNF721, ZNF204P, CARD8, PPP1R3E, RIC3, MTNAP1, ZNF146, NLRP2, ARL6,
ATOSA, RP11-350D17.3, TLK2, AC090774.2, TMEM167A, RP11-420H19.3, WDR5B, MMD, TAFA4, RBM18, ZSCAN26, VEZF1, SEC62, FNIP2, COIL, ARL5C, LHX4, MRLN, ZNF663P, MAP4K3, LSM14A, TBX10, SYNDIG1, DYRK1A, ZNF23,
COG3, CTD-2554C21.2, KDM3A, STAT4, RASGRF2, TMEM50B, ISOC1, SPAG16, INHBB, HSDL1, DET1, MPHOSPH8, ZNF540, RNFT1P3, AC000041.8, PIAS1, TMEM231, ZBTB6, STRCP1, C22orf39, NIPAL2, MTMR3, TAF7, RP11-20I20.1, TSPYL3,
EPB41L5, CECR2, RAB39B, TMEM167B, MRPS31P5, CGRRF1, FAN1, LYRM1, ZNF836, LYSET, CTD-2245F17.3, MED6, ZNF772, UNC5CL, SENP2, EIF3KP3, CTC-523E23.10, RP11-445P17.5, ZNF709, ELP1, TMED8, LRRC28, AC005017.2, ZNF652, CNTN1

Transcription factor: ZNF433 (zinc finger protein 433)
